intracellular transport of virus (GO:0075733)
Homo sapiens, miEAA, GO Annotations indirect mature

microRNAs (54):
hsa-miR-1252-3p hsa-miR-1468-3p hsa-miR-181a-5p hsa-miR-181b-5p hsa-miR-181c-5p hsa-miR-181d-5p hsa-miR-1827 hsa-miR-2114-3p hsa-miR-2467-5p hsa-miR-302b-5p hsa-miR-302d-5p hsa-miR-3188 hsa-miR-34b-3p hsa-miR-3614-5p hsa-miR-3662 hsa-miR-3667-5p hsa-miR-3670 hsa-miR-3929 hsa-miR-3975 hsa-miR-4252 hsa-miR-4316 hsa-miR-4478 hsa-miR-451b hsa-miR-4636 hsa-miR-4649-3p
hsa-miR-4696 hsa-miR-4698 hsa-miR-4722-5p hsa-miR-4768-3p hsa-miR-4793-3p hsa-miR-485-5p hsa-miR-495-5p hsa-miR-508-5p hsa-miR-548aj-5p hsa-miR-548aw hsa-miR-548f-5p hsa-miR-548g-5p hsa-miR-548x-5p hsa-miR-556-5p hsa-miR-596 hsa-miR-6500-3p hsa-miR-6501-3p hsa-miR-6512-3p hsa-miR-665 hsa-miR-6720-5p hsa-miR-6808-5p hsa-miR-6823-3p hsa-miR-6849-3p hsa-miR-6884-5p hsa-miR-6893-5p
hsa-miR-7160-5p hsa-miR-766-3p hsa-miR-7703 hsa-miR-940
